Organism: Mus musculus
Source: MSigDB 2026.2.Mm, Mammalian Phenotype Ontology

Members (6):
- Ror1 (receptor tyrosine kinase-like orphan receptor 1)
- Cacna1f (calcium channel, voltage-dependent, alpha 1F subunit)
- Unc13b (unc-13 homolog B)
- Yap1 (yes-associated protein 1)
- Pknox2 (Pbx/knotted 1 homeobox 2)
- Clrn1 (clarin 1)

Set: MP_ABNORMAL_RIBBON_SYNAPSE_MORPHOLOGY
any structural anomaly in a synapse characterized by an electron-dense ribbon, lamella (bar) or spherical body in the presynaptic process cytoplasm
Exact source: MP:0020359
